Organism: Homo sapiens
Source: ChEA3 tissue library, urinary
Content: genes co-expressed with the factor in samples of this tissue

Co-expressed genes (300):
BRDTP1, RP11-747E23.1, MRPL50P1, OR4A11P, SRSF1P1, OR4A16, RP11-420O16.2, MRPS36P5, E2F6P4, PES1P1, OR2M1P, RAC1P9, HDGFL1, OR2M4, RP1-57E3.1, DDX39BP2, DDX43, MS4A13, OR14K1, ANKRD30BP1, RBM48P1, AC013444.1, OR2T32P, CLK3P2, AC009237.16,
FAM133A, TMEM158, OR51B4, RP11-340I6.11, LCN1, OR2L1P, VENTXP7, RP1-186E20.1, RPS6P8, OR7E99P, AC009238.8, WBP1LP10, RFPL4A, FAM90A27P, PARP2, OR2L13, OR2M3, DRD5P1, MTCYBP9, RP11-411G2.1, MAGEC2, CES1P2, RP11-361F19.1, RP11-305F5.2, VENTXP5,
RP11-463J7.3, TRBV12-3, AC009237.17, AC009238.7, MTND4P17, IL11, RFPL4AL1, VSTM1, IL13RA2, UNC93B4, RP5-860F19.8, GU182352.4, RP11-388K12.3, AC004129.7, RP11-578F21.13, ADGRB1, RP1-142F18.2, UAP1, MTND3P7, OR7E103P, GCNT1P2, RP11-50B3.1, MAGEA10, PPBPP2, RP1-161N10.1,
DEFB107B, SUMO2P19, RP11-760D2.7, RP11-697E23.1, OR4C16, TM4SF19-DYNLT2B, RPS6P12, OR2AK2, NT5E, PTPDC1, UBE2D3P4, OR2L2, RP11-545J16.1, CDCP1, RP5-1073F15.1, CTD-2160D9.1, VN1R108P, RP11-19P22.6, RP11-440D17.6, UBBP5, NRIP3, DEFB107A, ZNF385D, OR7L1P, OR4S2,
TRBV12-4, HSPA9, NCOR1P3, PATE3, NFU1P2, ZNF679, ABL1, COX7B2, CNOT6LP1, OR4N2, GLIPR1L1, RP11-170L3.2, NTSR1, IL31RA, DEFB113, VSX1, RP11-87N3.6, PFDN2, TP53TG3F, RP11-481A20.4, OR51B8P, OR2T4, TMPOP1, RP11-131J4.12, ITGB1,
RAB39B, TRHR, RP11-430K21.2, RP5-947P14.2, OR6F1, CTB-60B18.6, CALB2, OR13C3, MTND4P28, OR13C4, PXDNL, OR5B3, NF1P11, RAB41, CD163L1, RP11-529A4.4, RP4-738P11.3, RP11-173M1.5, RP11-195F19.29, AL355480.2, DEFB112, RP11-549A6.1, CCDC92B, RP11-1281K21.10, RP1-203C2.4,
OR2BH1P, LL0XNC01-116E7.1, RPL29P23, DRD5P2, RP11-324E6.4, RP11-467L13.5, PRELID3BP8, AAGAB, ARR3, PYDC2, BRIX1P1, ZNF849P, GTF2IP22, OVCH1, RP11-368M16.8, ESF1, RP11-78F17.3, C11orf68, RP11-340M11.1, AC090945.1, AC009237.6, CEBPG, RP11-10F11.3, MAP1LC3B, RP11-456A14.1,
RP11-401G5.1, RP11-471G13.5, ZDHHC20P3, CHRM4, OR51B3P, TRIB3, SLC29A4P1, LURAP1L, HSPA5, MTERF3, SNX24, PRNP, MKKS, RP11-740D6.3, RP11-678B3.1, WDFY2, OR7E97P, GADD45A, CAPRIN2, QRFP, TMEM69, SRPRA, OGT, CTD-2011G17.1, RAD21L1,
ASNS, TP53TG3B, ACP7, OR1F1, FIBCD1, AC000078.5, MAGEA4, NELFCD, PHLDA1, DDIT3, STX1A, AL590762.10, RP11-266L9.6, DTD1, ELK3, MTCL3, CHD5, RP11-529F4.1, CYCSP6, BCAP29, LIF, AC133551.1, SMS, MAGEA6, CEBPB,
RP1-272E8.1, RP11-347C18.4, OR10AE1P, C20orf141, OR52K1, RP11-109N23.6, POU5F1P3, TM4SF1, STH, LL0XNC01-116E7.5, TCEA1, UFM1, OR2J1, RP11-290L1.7, RP11-88I21.1, MYO5BP2, AARS1, OR4C48P, RP11-266L9.3, PRELID3B, TRAJ58, RP3-403A15.5, KCNMA1, FJX1, RP11-278L15.4,
TMEM230, POPDC3, DYNC1H1, RP11-496I2.5, TPT1, C9orf72, ETV5, CTB-60B18.23, AC074290.1, XRCC4, CTC-441N14.4, RP11-195C7.3, DOCK3, OR2T8, SOX5P1, P2RY4, RP1-138A5.2, RP5-965K10.3, TUBB8P2, TENT5D, RP11-589M4.2, SAMD4A, PROP1, CEP120, GTPBP2,
TRBV24OR9-2, ANGPT4, RP11-564D11.3, SESN2, GU182352.1, GZF1, RP11-782E2.2, OR51B5, RUSC2, RP11-410L14.1, PRM3, RP11-812E19.10, TPT1P13, AKNAD1, RABGEF1, OR2L6P, ANP32A, BTG4, DCAF4, PRR16, COX5BP2, SRXN1, RPL23AP68, AC114814.2, OR51B2

Transcription factor: TGIF2LX (TGFB induced factor homeobox 2 like X-linked)
